CTD Gene-Chemical Interactions
Organism: Homo sapiens
Source: Harmonizome
Chemical-gene interactions curated from literature

## pregabalin
Genes: CACNA2D1, TAC1

## Inosine
A purine nucleoside in which hypoxanthine is attached to ribofuranose via a beta-N(9)-glycosidic bond. (Chemical Entities of Biological Interest Ontology, CHEBI_17596)
Genes: ADA, FASLG, SLC29A1, SLC29A2

## nabilone
Genes: CNR2, TRPV2

## Methadyl Acetate
Genes: KCNH2, OPRD1, OPRK1, OPRM1

## bradykinin, Leu(8)-des-Arg(9)-
Genes: BDKRB1

## peginterferon alfa-2a
Genes: IFNL3

## Ceftizoxime
Genes: DHFR, SLC22A6, SLC22A8

## methylmercury sulfide
Genes: CBS

## 4-methylumbelliferyl heptanoate
Genes: CES1

## moxonidine
Genes: ADORA2A, ADRA2A, INS, NISCH, SLC22A2

## aluminum phosphide
Genes: CAT, G6PC1, G6PD, PFKL, PYGL, REN

## rabeprazole-thioether
Genes: CYP2C19, CYP2C9, CYP2D6, CYP3A4

## G(M2) Ganglioside
Genes: CDKN1A, CDKN1B

## suxibuzone
A member of the class of pyrazolidines that is phenylbutazone which is substituted by a 3-carboxypropanoylmethyl group at the 4-position. Suxibuzone is a prodrug for phenylbutazone and is commonly used as an anti-inflammatory drug in horses. (Chemical Entities of Biological Interest Ontology, CHEBI_32173)
Genes: PKLR

## arsenic pentoxide
Genes: CASP3

## flunixin
Genes: PTGS1

## Org 41841
Genes: FSHR, LHCGR, TSHB, TSHR

## Methohexital
A barbiturate, the structure of which is that of barbituric acid substituted at N-1 by a methyl group and at C-5 by allyl and 1-methylpent-2-ynyl groups. (Chemical Entities of Biological Interest Ontology, CHEBI_102216)
Genes: KRAS, MAPK1, MAPK3, RAC1

## brinzolamide
Genes: CA2, CA3

## trimethyltin hydroxide
Genes: JUN, MAPK1, MAPK3, PARP1

## isobutyl-4-hydroxybenzoate
Genes: ESR1, ESR2, STMN1

## 3'-hydroxy-genistein
Genes: CYP1A2, CYP2E1

## acifluorfen
A member of the class of benzoic acids that is 2-nitrobenzoic acid in which the hydrogen at position 5 is replaced by a 2-chloro-4-(trifluoromethyl)phenoxy group. It is a herbicide used for the post-emergence control of a variety of annual broadleaf weeds. (Chemical Entities of Biological Interest Ontology, CHEBI_73172)
Genes: BCL2, PPOX

## 1-palmitoyl-2-(epoxyisoprostane-E2)-sn-glycero-3-phosphocholine
Genes: KCNAB2

## CGP 77675
Genes: ITGAV, ITGB3, SRC

## Phosphorus, Dietary
Genes: CYP27B1, FGF23, PHEX, PTH, SLC34A1

## ciclesonide
Genes: ABCB1

## Mexiletine
An aromatic ether which is 2,6-dimethylphenyl ether of 2-aminopropan-1-ol. (Chemical Entities of Biological Interest Ontology, CHEBI_6916)
Genes: IL1A, IL6, KCNH2, SCN10A, SCN5A, TNF

## NO 756
Genes: DRD1

## ammonium ferrous sulfate
Genes: INS

